Organism: Xenopus laevis
Source: Gene Ontology annotations
Aspect: biological process
Evidence codes: IEA electronic annotation

Genes annotated directly (2):
- amh.S (anti-Mullerian hormone S homeolog): acts upstream of or within, IEA
- rufy1.L (RUN and FYVE domain containing 1 L homeolog): acts upstream of or within, IEA

GO term: phosphorelay signal transduction system
A conserved series of molecular signals found in prokaryotes and eukaryotes; involves autophosphorylation of a histidine kinase and the transfer of the phosphate group to an aspartate that then acts as a phospho-donor to response regulator proteins.
Identifier: GO:0000160
Synonyms: histidyl-aspartyl phosphorelay
Parent terms: is a intracellular signal transduction
